# SALVIANOLIC ACID A

Organism: Homo sapiens
Source: Probes & Drugs

Targets (8):
- P2RY1 (purinergic receptor P2Y1): biochemical pActivity 4.69
- CACNA1C (calcium voltage-gated channel subunit alpha1 C): cellular pActivity 4.42
- LCK (LCK proto-oncogene, Src family tyrosine kinase): biochemical pActivity 4.63
- CA7 (carbonic anhydrase 7): inhibitor; biochemical pActivity 7.15
- CA4 (carbonic anhydrase 4): inhibitor; biochemical pActivity 7.17
- CA12 (carbonic anhydrase 12): inhibitor; biochemical pActivity 7.4
- CA2 (carbonic anhydrase 2): inhibitor; biochemical pActivity 5.02
- SRC (SRC proto-oncogene, non-receptor tyrosine kinase): biochemical pActivity 4.44
